histone H3K9 dimethyltransferase activity
Caenorhabditis elegans, Gene Ontology annotations

Catalysis of the reaction: L-lysyl9-[histone H3] + 2 S-adenosyl-L-methionine = 2 H+ + N6,N6-dimethyl-L-lysyl9-[histone H3] + 2 S-adenosyl-L-homocysteine. This reaction is the successive addition of two methyl groups to the unmethylated lysine residue at position 9 of histone H3, producing histone H3K9me2.

Identifier: GO:0140942
Synonyms: histone H3K9 dimethylase activity; histone H3K9 mono/dimethylase activity; histone lysine N-dimethyltransferase activity (H3-K9 specific)
Parent terms: is a histone H3K9 methyltransferase activity
Aspect: molecular function
Evidence codes: IDA direct assay

Genes annotated directly (1):
- set-6 (Histone-lysine N-methyltransferase set-6): enables, IDA PMID:32103178
